GO term: 9+2 motile cilium
Species: Sus scrofa
Database: Gene Ontology annotations
Description: A motile cilium where the axoneme has a ring of nine outer microtubule doublets plus two central microtubules (and is therefore called a 9+2 axoneme).
Identifier: GO:0097729
Synonyms: motile 9+2 cilium
Parent terms: is a motile cilium
Child terms with annotated genes: sperm flagellum (173)
Aspect: cellular component
Evidence codes: IBA biological aspect of ancestor; IDA direct assay; IEA electronic annotation

Genes annotated directly (10):
- DNAH11 (dynein axonemal heavy chain 11): is active in, IBA | located in, IDA (part of epithelium of trachea) PMID:33139725; IEA
- KATNIP (katanin interacting protein): is active in, IEA
- CFAP52 (cilia and flagella associated protein 52): located in, IDA (part of epithelium of trachea) PMID:33139725; IEA
- AK8 (adenylate kinase 8): located in, IDA (part of epithelium of trachea) PMID:33139725; IEA
- CFAP45 (cilia and flagella associated protein 45): located in, IDA (part of epithelium of trachea) PMID:33139725
- CFAP221 (cilia and flagella associated protein 221): is active in, IBA | located in, IEA
- DNAH12 (dynein axonemal heavy chain 12): is active in, IBA
- DNAH9 (dynein axonemal heavy chain 9): is active in, IBA | located in, IEA
- DNAH17 (dynein axonemal heavy chain 17): is active in, IBA | located in, IEA
- DNAH6 (dynein axonemal heavy chain 6): is active in, IBA

Genes annotated directly: located in, IEA (13):
CETN2 CFAP43 CROCC DNAH5 DNAI1 DNAI2 DNALI1 ENKUR IQUB LOC100516852 NME5 ODAD4 RSPH9

Further genes annotated to more specific terms (157):
CFAP276, CFAP58, TSSK6, IFT172, CETN1, SPA17, PIERCE2, CATSPER1, DNAH7, RIBC2, EFHC2, SQSTM1, ABHD2, DRC1, CATSPERG, FSIP2, NME7, PRKACA, LRRC46, ROPN1, GSTM3, FSCB, TEKTIP1, SPMIP8, AK7,
TUBB1, CUL3, DYNLT4, CFAP65, CLPSL2, DCDC2C, CCDC34, CIMAP1A, CATSPERZ, CD52, TEKT5, AKAP4, KIF9, ADGB, MORN5, ATP1B1, DRC9, LDHC, PACRG, TCP11, LRRC23, SPEF2, DRC5, EPPIN, SLC26A3,
DNAJB13, PFKM, TUBB3, CATSPERH, ATP2B4, TUBB4A, SPMIP6, PTCHD3, TMEM232, TPPP2, TEKT2, SLC9B2, DRC4, DNAH1, HVCN1, IFT81, CIMIP2C, SPACA9, DNAH8, SPATA19, ATP1A4, CFAP210, ODAD3, SAXO1, WDR19,
TXNDC2, EFCAB9, TACR1, QRICH2, I3LTW2, MROH2B, CFAP161, SLIRP, CATSPER2, TSSK3, CFAP20, CCDC181, DNAH2, CNBD2, CLXN, CATSPERD, KCNU1, SEPTIN4, CIMIP2A, CCDC42, TTLL3, TTLL8, VDAC2, PMFBP1, IRGC,
CFAP141, CCR6, DEFB4A, CATSPERE, CFAP77, LYZL4, RHO, CFAP69, PGK2, HSPD1, CATSPER3, DRC8, SPMIP10, TACR2, ODF1, SPAG16, PSMA6, TMEM217, DNAH14, LYZL6, VPS13A, RAP1A, ZMYND12, SEPTIN7, RIBC1,
CABYR, ADAM32, ACADS, TBC1D21, CFAP90, CFAP61, MNS1, CFAP95, SPMIP9, SLC26A8, CABS1, BBOF1, TTC29, TEKT4, HYAL3, LDHA, TEKT3, CST11, TUBB, CFAP57, ATP1A1, NME8, RSPH6A, TACR3, CCDC146,
EFHB, TEKTL1, SPACA3, DNAH10, GK2, C9H11orf42, DNAH3
